Stomach Male 70-79
Homo sapiens, Enrichr library GTEx Tissues V8 2023

Set type: genes expressed above or below average in a tissue or tissue sample
Resource: https://gtexportal.org/home/

Up-regulated or higher (33):
CAPN6 GRP OR5I1 CCKBR PGC C2CD4B LIPF MUC6 XYLT2 CLIC6 CA9 NPPC RFX6 OR2AG1 CHIA TPH1 ISL1 PGA4 NBPF12 BARX1 KCNE2 SST MUC1 OR52L1 GHRL
CHGA CCKAR CHAC1 PGA5 ATP4B TAAR1 PDILT PGA3
